Organism: Homo sapiens
Source: miEAA, miRTarBase mature

microRNAs (19):
hsa-miR-3171, hsa-miR-4502, hsa-miR-380-3p, hsa-miR-5011-5p, hsa-miR-335-3p, hsa-miR-190a-3p, hsa-miR-4789-3p, hsa-miR-1277-5p, hsa-miR-7158-3p, hsa-miR-603, hsa-miR-383-5p, hsa-miR-4789-5p, hsa-miR-3941, hsa-miR-8485, hsa-miR-329-3p, hsa-miR-362-3p, hsa-miR-6513-3p, hsa-miR-335-5p, hsa-miR-129-5p

microRNA set: ANKRD44
